# TOSYLPHENYLALANYL CHLOROMETHYL KETONE CTD 00006910

Organism: Homo sapiens
Source: Enrichr library DSigDB
Set type: genes related to a drug: targets, kinase assay hits, perturbation signatures and literature links
Resource: http://tanlab.ucdenver.edu/DSigDB/DSigDBv1.0/

Genes (75):
- ABHD5 (abhydrolase domain containing 5, lysophosphatidic acid acyltransferase)
- ADRB2 (adrenoceptor beta 2)
- AIFM1 (apoptosis inducing factor mitochondria associated 1)
- AKT1 (AKT serine/threonine kinase 1)
- ALDH1A1 (aldehyde dehydrogenase 1 family member A1)
- ALPL (alkaline phosphatase, biomineralization associated)
- APOA1 (apolipoprotein A1)
- APOE (apolipoprotein E)
- ATAD5 (ATPase family AAA domain containing 5)
- ATXN2 (ataxin 2)
- BCL2 (BCL2 apoptosis regulator)
- BIRC2 (baculoviral IAP repeat containing 2)
- BIRC3 (baculoviral IAP repeat containing 3)
- CASP3 (caspase 3)
- CASP7 (caspase 7)
- CASP9 (caspase 9)
- CCL2 (C-C motif chemokine ligand 2)
- CDKN1A (cyclin dependent kinase inhibitor 1A)
- CETP (cholesteryl ester transfer protein)
- CFTR (CF transmembrane conductance regulator)
- CTNNB1 (catenin beta 1)
- CTSD (cathepsin D)
- CXCL8 (C-X-C motif chemokine ligand 8)
- CYP1A2 (cytochrome P450 family 1 subfamily A member 2)
- CYP2C19 (cytochrome P450 family 2 subfamily C member 19)
- CYP2C9 (cytochrome P450 family 2 subfamily C member 9)
- CYP3A4 (cytochrome P450 family 3 subfamily A member 4)
- GCLC (glutamate-cysteine ligase catalytic subunit)
- GCLM (glutamate-cysteine ligase modifier subunit)
- GFER (growth factor, augmenter of liver regeneration)
- GMNN (geminin DNA replication inhibitor)
- GSTO1 (glutathione S-transferase omega 1)
- HAX1 (HCLS1 associated protein X-1)
- HIF1A (hypoxia inducible factor 1 subunit alpha)
- HMOX1 (heme oxygenase 1)
- HNF4A (hepatocyte nuclear factor 4 alpha)
- HPGD (15-hydroxyprostaglandin dehydrogenase)
- ICAM1 (intercellular adhesion molecule 1)
- IKBKG (inhibitor of nuclear factor kappa B kinase regulatory subunit gamma)
- IL17A (interleukin 17A)
- IL1B (interleukin 1 beta)
- IL6 (interleukin 6)
- ITGAM (integrin subunit alpha M)
- MDM2 (MDM2 proto-oncogene)
- MDM4 (MDM4 regulator of p53)
- MMP9 (matrix metallopeptidase 9)
- NFE2L2 (NFE2 like bZIP transcription factor 2)
- NFKB1 (nuclear factor kappa B subunit 1)
- NFKBIA (NFKB inhibitor alpha)
- NFKBIB (NFKB inhibitor beta)
- NOD1 (nucleotide binding oligomerization domain containing 1)
- NPSR1 (neuropeptide S receptor 1)
- NQO1 (NAD(P)H quinone dehydrogenase 1)
- PADI4 (peptidyl arginine deiminase 4)
- PAFAH1B2 (platelet activating factor acetylhydrolase 1b catalytic subunit 2)
- PARP1 (poly(ADP-ribose) polymerase 1)
- PDPK1 (3-phosphoinositide dependent protein kinase 1)
- PLAU (plasminogen activator, urokinase)
- PLIN1 (perilipin 1)
- PLIN5 (perilipin 5)
- RELA (RELA proto-oncogene, NF-kB subunit)
- RGS4 (regulator of G protein signaling 4)
- STAT3 (signal transducer and activator of transcription 3)
- STK33 (serine/threonine kinase 33)
- STS (steroid sulfatase)
- TCF4 (transcription factor 4)
- TDP1 (tyrosyl-DNA phosphodiesterase 1)
- TGFB1 (transforming growth factor beta 1)
- THPO (thrombopoietin)
- TNF (tumor necrosis factor)
- TP53 (tumor protein p53)
- USP1 (ubiquitin specific peptidase 1)
- VCAM1 (vascular cell adhesion molecule 1)
- VDR (vitamin D receptor)
- XIAP (X-linked inhibitor of apoptosis)
